Actinobacillus pleuropneumoniae serovar 7 str. AP76: curated Gene Ontology annotations
Source: UniProt-GOA
Evidence codes: IDA direct assay; ISS sequence or structural similarity

protein N-linked glycosylation (biological process, GO:0006487)
- APP7_1697 (UDP-glucose:protein N-beta-glucosyltransferase): involved in, IDA PMID:21852240
- APP7_1696 (Alpha-1,6-glucosyltransferase): involved in, IDA PMID:21852240

UDP-glucosyltransferase activity (molecular function, GO:0035251)
- APP7_1697: enables, IDA PMID:21852240
- APP7_1696: enables, IDA PMID:21852240

transaldolase activity (molecular function, GO:0004801)
- tal (Transaldolase): enables, ISS
